MP_INTESTINAL_HEMORRHAGE
Mus musculus, MSigDB 2026.2.Mm, Mammalian Phenotype Ontology

bleeding into any segment of the small intestine and/or the large intestine

Exact source: MP:0031154

Members (22):
Apc Aqp3 B3gnt6 Cxcr4 Epcam F2 Ffar2 Grhl3 Gt(ROSA)26Sor Il2 Itgav Map3k8 Muc13 Muc2 Myd88 Nlrp6 Runx1t1 Slc12a2 Tlr2 Tlr4 Vipr1 Zfp36l2
